Transcription factor: Tfap2a (transcription factor AP-2, alpha) (part 1 of 2)
Species: Mus musculus
Database: TFLink, small- and large-scale evidence

Targets (6653):
1110004F10Rik 1600014C23Rik 1700019A02Rik 1700020L13Rik 1700025C18Rik 1700067P10Rik 1810010H24Rik 1810062G17Rik 2210016L21Rik 2310009B15Rik 2310057M21Rik 2410002F23Rik 2610318N02Rik 2810021J22Rik 2810408A11Rik 3110001I22Rik 3110070M22Rik 3425401B19Rik 4930408O17Rik 4930444P10Rik 4930503L19Rik 4930507D05Rik 4930519P11Rik 4930524J08Rik 4933406P04Rik
4933427D14Rik 6430548M08Rik 6820408C15Rik 9130008F23Rik 9130230L23Rik 9530068E07Rik A330017A19Rik A4galt A530084C06Rik A730015C16Rik A730061H03Rik A730071L15Rik A930002H24Rik AA474408 Aacs Aamdc Aamp Aanat Aars2 Aasdh Aatf Aatk Abca1 Abca13 Abca17
Abca3 Abca4 Abca5 Abcb1a Abcb1b Abcb6 Abcb9 Abcc10 Abcc12 Abcc3 Abcc4 Abcc5 Abcd1 Abcd2 Abcd3 Abcd4 Abce1 Abcf2 Abcf3 Abcg1 Abhd10 Abhd11 Abhd12 Abhd13 Abhd14a
Abhd14b Abhd17a Abhd18 Abhd3 Abhd5 Abhd8 Abi2 Abl2 Ablim1 Abo Abr Abracl Abraxas2 Abtb1 Acaa2 Acacb Acad11 Acad12 Acad8 Acadm Acads Acap1 Acap3 Acat2 Acbd4
Acbd5 Acbd6 Accs Acd Acer2 Acer3 Ackr3 Ackr4 Acly Aco1 Aco2 Acot1 Acot13 Acot7 Acot8 Acox3 Acp2 Acp3 Acp6 Acrbp Acsbg1 Acsl1 Acsl4 Acsm5 Acss2
Acss3 Actb Actl6a Actn1 Actn3 Actn4 Actr10 Actr1a Actr2 Actr3 Acvr1c Acvr2b Acvrl1 Acy1 Acy3 Adam10 Adam12 Adam22 Adam33 Adam7 Adam9 Adamts1 Adamts3 Adamts4 Adamts8
Adamts9 Adamtsl4 Adamtsl5 Adap2 Adarb1 Adat3 Adck2 Adcy2 Adcy9 Add1 Add3 Adgb Adgrb1 Adgre5 Adgrg1 Adgrg6 Adgrl1 Adgrl2 Adh6b Adh7 Adi1 Adig Adk Adm Adnp
Adnp2 Ado Adprh Adprm Adprs Adra1d Adrb2 Adss1 Adss2 Adtrp Aebp1 Aebp2 Aen Afdn Aff1 Aff4 Afg1l Afg3l1 Afg3l2 Aftph Agap1 Agap3 Agbl3 Agbl5 Agfg1
Agk Agl Ago1 Ago3 Agpat1 Agpat2 Agpat3 Agpat5 Agps Agrn Agtpbp1 Ahctf1 Ahcyl2 Ahdc1 Ahsa2 AI854703 AI987944 Aif1l Aifm1 Aifm3 Aig1 Aim2 Aimp1 Ajuba Ak1
Ak6 Ak8 Akap10 Akap13 Akap17b Akap6 Akap7 Akap8 Akirin1 Aknad1 Akr1b10 Akr7a5 Akt1 Akt2 Akt3 Alad Alas1 Alcam Aldh1a2 Aldh3a2 Aldh3b1 Aldh3b2 Aldh4a1 Aldh7a1 Aldoa
Aldoc Alg12 Alg13 Alg14 Alg2 Alg5 Alg9 Alkbh2 Alkbh5 Alms1 Aloxe3 Alpl Als2cl Alx1 Alyref Amd1 Amdhd1 Amdhd2 Amer1 Amer3 Amhr2 Ammecr1 Ammecr1l Amotl1 Amotl2
Ampd2 Ampd3 Amt Amz2 Anapc10 Anapc11 Anapc13 Anapc16 Anapc4 Anapc5 Angel1 Angel2 Angpt2 Ank Ank3 Ankhd1 Ankib1 Ankle2 Ankra2 Ankrd10 Ankrd13a Ankrd13c Ankrd13d Ankrd16 Ankrd17
Ankrd2 Ankrd24 Ankrd27 Ankrd28 Ankrd29 Ankrd35 Ankrd37 Ankrd39 Ankrd40 Ankrd42 Ankrd44 Ankrd46 Ankrd50 Ankrd52 Ankrd6 Ankrd61 Anks4b Anks6 Ankzf1 Anln Ano1 Ano10 Ano4 Ano6 Ano9
Anp32a Anpep Antkmt Anxa11 Anxa2 Anxa3 Anxa4 Anxa5 Anxa6 Anxa9 Aoah Aoc1 Aox1 Aox3 Ap1b1 Ap1m1 Ap1s1 Ap1s2 Ap2a2 Ap2m1 Ap2s1 Ap3d1 Ap3m1 Ap3s1 Ap3s2
Ap4e1 Ap4m1 Ap4s1 Ap5b1 Ap5m1 Ap5s1 Apbb1 Apbb2 Apbb3 Apc Apcdd1 Apeh Apex1 Apex2 Aph1a Aph1b Aph1c Api5 Aplp2 Apobec2 Apobec3 Apoe Apool Appl2 Aptx
Aqp11 Aqp2 Aqp3 Aqp7 Arap1 Arb2a Arc Areg Arel1 Arf1 Arfgap1 Arfgap2 Arfgef1 Arfip1 Arg2 Arhgap1 Arhgap12 Arhgap17 Arhgap19 Arhgap21 Arhgap22 Arhgap23 Arhgap24 Arhgap26 Arhgap27
Arhgap28 Arhgap29 Arhgap31 Arhgap33 Arhgap39 Arhgap42 Arhgap44 Arhgap6 Arhgap8 Arhgdib Arhgef1 Arhgef10l Arhgef12 Arhgef16 Arhgef18 Arhgef19 Arhgef2 Arhgef26 Arhgef28 Arhgef3 Arhgef37 Arhgef38 Arhgef4 Arhgef40 Arhgef9
Arid1a Arid1b Arid2 Arid3a Arid3b Arid4a Arih2 Ark2n Arl14ep Arl15 Arl4a Arl4c Arl5a Arl5b Arl6 Arl6ip4 Arl6ip5 Arl6ip6 Arl8a Arl8b Armc1 Armc2 Armc6 Armc7 Armh1
Armh3 Arnt2 Arpc1b Arpc2 Arpc4 Arpc5l Arpp19 Arrdc1 Arrdc2 Arrdc3 Art3 Art4 Art5 Arv1 Asap1 Asap2 Asb1 Asb13 Asb15 Asb8 Ascc1 Ascc2 Asf1a Asf1b Ash1l
Asic2 Asl Asph Aspscr1 Asrgl1 Asxl1 Asxl2 Atad1 Atad2b Atad3a Atf1 Atf2 Atf5 Atf6 Atf7 Atf7ip Atg10 Atg12 Atg13 Atg14 Atg16l1 Atg16l2 Atg3 Atg4a Atg4b
Atg4d Atg5 Atg9a Atic Atl1 Atl2 Atl3 Atmin Atn1 Atosa Atosb Atox1 Atp10a Atp11a Atp13a2 Atp13a3 Atp13a4 Atp1a1 Atp1b1 Atp1b3 Atp23 Atp2a2 Atp2b4 Atp2c1 Atp4a
Atp5f1a Atp5f1c Atp5f1d Atp5mc1 Atp5mc3 Atp5me Atp5mg Atp5mj Atp5pd Atp5pf Atp6v0a1 Atp6v0a2 Atp6v0a4 Atp6v0b Atp6v0c Atp6v0d1 Atp6v1d Atp6v1h Atp8a1 Atp8b1 Atp8b2 Atp9a Atp9b Atr Atraid
Atrnl1 Atrx Atxn10 Atxn1l Atxn2 Atxn2l Atxn3 Atxn7l1 Atxn7l2 Atxn7l3 AU040320 Auh Aup1 Aurkaip1 Auts2 Avl9 Avpi1 Avpr2 AW554918 Axin1 Axin2 AY074887 Azgp1 Azi2 Azin1
B230307C23Rik B3galnt2 B3galt5 B3galt6 B3gat2 B3gnt7 B4galnt1 B4galnt3 B4galt1 B4galt3 B4galt4 B4galt5 B9d1 B9d2 Babam1 Bach1 Bad Bag2 Bag3 Bag4 Bag6 Bahcc1 Bahd1 Baiap2 Baiap2l1
Baiap2l2 Baiap3 Bak1 Bambi Banp Bap1 Bard1 Barhl1 Basp1 Batf3 Baz1b Baz2a Baz2b Bbc3 Bbip1 Bbof1 Bbs4 Bbx BC016579 BC025920 BC034090 BC048679 BC051142 Bcam Bcap29
Bcap31 Bcar3 Bcas3 Bcat2 Bckdha Bcl10 Bcl2 Bcl2l1 Bcl2l11 Bcl2l12 Bcl3 Bcl6 Bcl7a Bcl7b Bcl7c Bcl9 Bcl9l Bclaf1 Bclaf3 Bcor Bcs1l Bdh1 Bdh2 Becn1 Bet1l
Bfar Bfsp1 Bgn Bhlhe40 Bhlhe41 Bicdl1 Bin1 Birc2 Birc3 Birc6 Blcap Blnk Bloc1s1 Bloc1s2 Bloc1s3 Bloc1s6 Blzf1 Bmal1 Bmf Bmi1 Bmp1 Bmp2k Bmp3 Bmp7 Bmpr1a
Bmpr1b Bnip3 Bnip3l Bod1l Bola3 Bora Borcs6 Bptf Braf Brat1 Brca1 Brca2 Brcc3 Brd1 Brd10 Brd3 Brd4 Brdt Bri3bp Brk1 Brms1l Brpf1 Bsg Bsnd Bsph2
Bspry Btaf1 Btbd1 Btbd19 Btbd2 Btbd3 Btbd6 Btbd9 Btf3 Btf3l4 Btg1 Btg2 Btg3 Btrc Bud23 Bud31 Bysl Bzw1 C1galt1 C1galt1c1 C2cd2 C2cd3 C2cd5 C730034F03Rik C8g
Ca11 Ca14 Ca2 Ca5b Ca6 Cab39l Cables2 Cabyr Cacfd1 Cachd1 Cacna1c Cacna1d Cacna1e Cacna2d1 Cacnb2 Cacng4 Cactin Cacul1 Cacybp Cad Cadm1 Cage1 Cald1 Calm1 Calm2
Calm3 Calml3 Calr3 Calu Camk1 Camk2d Camk2g Camk2n1 Camkmt Caml Camta1 Cand1 Cant1 Canx Cap1 Capn1 Capn10 Capn15 Capn2 Capn5 Capn7 Caprin1 Caprin2 Capza1 Capzb
Card10 Card11 Card19 Carf Carhsp1 Carinh Carm1 Carmil1 Carnmt1 Cars1 Cartpt Casc3 Casd1 Cask Caskin2 Casp3 Casp6 Casp8 Casp9 Cast Catsper2 Catsperd Catsperg1 Cav2 Cbarp
Cbfa2t2 Cbfb Cbl Cblb Cblc Cbll1 Cbln3 Cbs Cbx1 Cbx5 Cbx6 Cc2d1b Ccdc107 Ccdc116 Ccdc117 Ccdc12 Ccdc122 Ccdc124 Ccdc126 Ccdc13 Ccdc136 Ccdc137 Ccdc14 Ccdc146 Ccdc148
Ccdc15 Ccdc157 Ccdc159 Ccdc160 Ccdc170 Ccdc18 Ccdc181 Ccdc28a Ccdc34 Ccdc38 Ccdc40 Ccdc42 Ccdc47 Ccdc50 Ccdc51 Ccdc57 Ccdc62 Ccdc71 Ccdc73 Ccdc74a Ccdc77 Ccdc85b Ccdc85c Ccdc88a Ccdc9
Ccdc92 Ccdc92b Ccdc97 Ccdc9b Ccin Ccl17 Ccl25 Ccm2 Ccn4 Ccna2 Ccnb1 Ccnd2 Ccnd3 Ccne1 Ccnf Ccng2 Ccnh Ccni Ccnjl Ccnk Ccnl2 Ccno Ccp110 Ccpg1 Ccsap
Ccser2 Ccz1 Cd151 Cd164 Cd24a Cd276 Cd47 Cd52 Cd59a Cd63 Cd82 Cd9 Cd99l2 Cdadc1 Cdc14a Cdc20b Cdc25a Cdc25c Cdc26 Cdc34 Cdc34b Cdc37l1 Cdc42bpa Cdc42bpb Cdc42bpg
Cdc42ep1 Cdc42ep2 Cdc42se1 Cdc50a Cdc7 Cdc73 Cdca2 Cdca3 Cdca4 Cdca5 Cdca7l Cdcp1 Cdh1 Cdh16 Cdh22 Cdh23 Cdh3 Cdhr2 Cdhr4 Cdip1 Cdipt Cdiptos Cdk13 Cdk15 Cdk17
Cdk19 Cdk2 Cdk20 Cdk2ap1 Cdk2ap2 Cdk4 Cdk5 Cdk5rap1 Cdk5rap3 Cdk6 Cdk9 Cdkl2 Cdkl3 Cdkn1a Cdkn1b Cdkn2aip Cdkn2b Cdkn2c Cdkn2d Cdo1 Cds1 Cds2 Cdt1 Cdv3 Cdyl
Cdyl2 Ceacam2 Ceacam9 Cebpa Cebpd Cebpe Cebpg Cebpz Cebpzos Celf1 Celf4 Cemip2 Cenatac Cenpa Cenpb Cenpi Cenpl Cenpn Cenpp Cenpu Cep104 Cep112 Cep120 Cep135 Cep162
Cep164 Cep170 Cep170b Cep19 Cep192 Cep250 Cep350 Cep41 Cep55 Cep57 Cep57l1 Cep63 Cep72 Cep78 Cep83 Cep89 Cep95 Cept1 Cers2 Cers4 Cers5 Cert1 Cfap100 Cfap157 Cfap184
Cfap20 Cfap206 Cfap20dc Cfap210 Cfap251 Cfap263 Cfap298 Cfap52 Cfap53 Cfap77 Cfdp1 Cggbp1 Cgn Cgnl1 Chac1 Chadl Chaf1b Chchd10 Chchd6 Chchd7 Chd1 Chd2 Chd4 Chd7 Chd8
Chdh Chek2 Cherp Chi3l1 Chid1 Chka Chkb Chmp1a Chmp2b Chmp3 Chmp4b Chmp5 Chmp6 Chmp7 Chn1 Chn2 Chp1 Chpf Chpt1 Chrdl2 Chrna4 Chrnb1 Chst11 Chst12 Chst8
Chsy1 Chtf8 Chuk Ciao1 Ciao2b Ciapin1 Cib1 Cib4 Cic Cilk1 Cinp Cipc Cirbp Cisd1 Cisd2 Cisd3 Cish Cit Cited1 Cited4 Ciz1 Ckap5 Ckb Cklf Ckm
Ckmt1 Cks2 Clasp1 Clcn2 Clcn3 Clcn5 Clcn6 Clcnkb Cldn12 Cldn14 Cldn17 Cldn19 Cldn3 Cldn4 Cldn8 Cldnd1 Clgn Clic3 Clic4 Clint1 Clk2 Clk4 Cln3 Cln5 Cln6
Cln8 Clock Clp1 Clpb Clptm1 Clstn2 Clta Cltb Cltc Clu Cluh Clvs1 Cmas Cmc1 Cmc2 Cmc4 Cmip Cmpk2 Cmtm4 Cmtm7 Cmtm8 Cmtr1 Cmya5 Cnbd2 Cnbp
Cndp2 Cnep1r1 Cnih2 Cnih3 Cnih4 Cnksr1 Cnksr2 Cnksr3 Cnn3 Cnnm1 Cnnm2 Cnnm3 Cnot11 Cnot12 Cnot2 Cnot4 Cnot6 Cnot6l Cnot8 Cnp Cnpy3 Cnst Cntf Cntnap1 Coa4
Coa5 Coa7 Cobll1 Cog1 Cog2 Cog3 Cog4 Cog6 Col15a1 Col16a1 Col1a1 Col1a2 Col23a1 Col7a1 Colgalt1 Commd10 Commd1b Commd3 Copa Copg2 Cops3 Cops5 Cops6 Cops7a Cops7b
Cops8 Copz2 Coq10b Coq4 Coq5 Coq8a Coro1a Coro1c Coro2a Coro6 Coro7 Cox10 Cox11 Cox15 Cox16 Cox18 Cox4i1 Cox5a Cox5b Cox5b-ps Cox6a1 Cox7a1 Cox7a2 Cox7c Coxfa4
Cp Cpd Cpe Cpeb2 Cpeb3 Cpm Cpn1 Cpne2 Cpne3 Cpne4 Cpne8 Cpped1 Cpq Cpsf2 Cpsf4 Cpsf4l Cpsf7 Cpt2 Cptp Cpxm2 Crabp2 Cracdl Cracr2a Cracr2b Cramp1
Crat Crb3 Crcp Creb3 Creb3l2 Creb5 Crebl2 Crebrf Crebzf Creg1 Creld1 Creld2 Crem Crip1 Cript Crispld2 Crk Crlf1 Crlf2 Crls1 Crnkl1 Crocc Crot Crppa Crtc1
Crx Cryab Cryba2 Cryba4 Crybg1 Crybg2 Crygc Crygn Cryl1 Cryz Cryzl1 Cs Csde1 Csf1 Csf2 Csgalnact1 Csnk1a1 Csnk1e Csnk1g2 Cspg4b Cspp1 Csrnp2 Csrp2 Csta1 Cstad
Cstf2 Cstf3 Ctbp2 Ctbs Ctcf Ctdnep1 Ctdsp1 Ctdsp2 Ctdspl2 Ctf1 Ctif Ctnna1 Ctnnal1 Ctnnb1 Ctnnd1 Ctps2 Ctsa Ctsb Ctsf Ctsh Ctsl Ctso Cttn Ctu2 Ctxnd1
Cuedc1 Cuedc2 Cul2 Cul3 Cul4a Cul4b Cul7 Cuta Cutal Cux1 Cwc15 Cwc22 Cx3cl1 Cxadr Cxcl12 Cxxc1 Cxxc5 Cyb561 Cyb5b Cyb5r1 Cyb5r2 Cyb5rl Cyc1 Cycs Cyfip1
Cyhr1 Cyld Cyp11a1 Cyp17a1 Cyp1a1 Cyp1b1 Cyp20a1 Cyp24a1 Cyp39a1 Cyp46a1 Cyp4v3 Cyrib Cyth1 Cytip Czib D130043K22Rik D3Ertd751e D630036H23Rik D630045J12Rik Daam1 Daam2 Dab1 Dab2 Dab2ip Dact1
Dact2 Dag1 Dalrd3 Dap Dap3 Dapk1 Dapk2 Dapl1 Dapp1 Dars2 Daw1 Dazap1 Dazl Dbf4 Dbi Dbil5 Dbn1 Dbndd2 Dbp Dbr1 Dcaf11 Dcaf13 Dcaf15 Dcaf17 Dcaf5
Dcaf6 Dcaf8 Dcbld1 Dclk1 Dclk2 Dclk3 Dcp1a Dcp2 Dcph1 Dctn3 Dctpp1 Dcun1d4 Dcun1d5 Dda1 Ddah1 Ddb1 Ddb2 Ddhd1 Ddhd2 Ddi2 Ddias Ddit4 Ddo Ddost Ddr1
Ddrgk1 Ddx18 Ddx19b Ddx20 Ddx24 Ddx25 Ddx31 Ddx39a Ddx39b Ddx42 Ddx50 Ddx54 Ddx6 Deaf1 Decr1 Dedd Def8 Defb10 Defb11 Defb2 Defb20 Defb22 Defb23 Defb26 Defb42
Defb9 Degs1 Degs2 Dek Dennd10 Dennd11 Dennd1a Dennd1b Dennd2a Dennd2c Dennd2d Dennd3 Dennd4a Dennd4b Dennd4c Dennd5a Dennd6b Denr Depdc1b Depdc7 Depp1 Dera Derl1 Derl3 Derpc
Desi1 Deup1 Dexi Dffb Dgat1 Dgkd Dgkh Dgkz Dglucy Dhcr7 Dhdh Dhfr Dhodh Dhps Dhrs1 Dhrs11 Dhrs13 Dhrs3 Dhx15 Dhx30 Dhx34 Dhx35 Dhx37 Dhx38 Dhx40
Dhx9 Diaph1 Diaph2 Diaph3 Dicer1 Dimt1 Dio2 Dip2c Dipk1a Dipk2a Diras2 Dis3 Dis3l Dis3l2 Disc1 Disp1 Disp2 Dixdc1 Dlat Dlc1 Dlg1 Dlg3 Dlg5 Dlgap4 Dll1
Dmd Dmtf1 Dmwd Dmxl1 Dmxl2 Dna2 Dnaaf1 Dnaaf10 Dnaaf5 Dnah11 Dnah9 Dnai1 Dnai2 Dnai7 Dnaja1 Dnaja3 Dnaja4 Dnajb11 Dnajb12 Dnajb4 Dnajb5 Dnajb6 Dnajb9 Dnajc11 Dnajc13
Dnajc14 Dnajc18 Dnajc21 Dnajc25 Dnajc28 Dnajc3 Dnajc30 Dnajc5 Dnajc6 Dnajc9 Dnase1l1 Dnase1l2 Dnase2a Dnm2 Dnmt1 Dnmt3a Dnpep Doc2g Dock1 Dock4 Dock5 Dock7 Dock8 Dock9 Dohh
Dok7 Dolk Dop1a Dot1l Dpagt1 Dpf1 Dpf2 Dph2 Dph3 Dph6 Dpm1 Dpp3 Dpy19l1 Dpy19l3 Dpy19l4 Dpy30 Dr1 Dram1 Dram2 Drap1 Drc1 Drc12 Drc2 Drg1 Drosha
Dsn1 Dsp Dst Dstn Dtnb Dtwd1 Dtwd2 Dtx2 Dtx3 Dtymk Duox2 Duoxa2 Dus2 Dus3l Dusp1 Dusp14 Dusp23 Dusp28 Dusp3 Dusp7 Dusp8 Dut Dvl1 Dvl3 Dxo
Dync1h1 Dync1i1 Dync1li1 Dync2h1 Dync2i1 Dynll1 Dynlt4 Dyrk1b Dyrk2 Dysf Dzip1l E030030I06Rik E130116L18Rik E2f1 E2f2 E2f3 E2f4 E2f5 E2f6 E2f7 E2f8 Eaf2 Ears2 Ebag9 Ebpl
Ecd Ece1 Ech1 Echdc1 Echdc3 Echs1 Eci2 Ecm1 Ecrg4 Eda Edar Edc3 Eddm13 Eddm3b Edem1 Edem2 Edem3 Edf1 Ednrb Eed Eef1akmt1 Eef1g Eef2k Eef2kmt Eefsec
Eeig2 Efcab14 Efcab3 Efcc1 Efemp2 Efhd1 Efhd2 Efl1 Efna1 Efna4 Efr3a Egfl7 Egfl8 Egln1 Egln2 Egr2 Ehd1 Ehhadh Eid2 Eif1 Eif1a Eif1ax Eif1b Eif2a Eif2ak1
Eif2ak2 Eif2ak3 Eif2ak4 Eif2d Eif2s1 Eif3b Eif3e Eif3m Eif4a1 Eif4a2 Eif4a3 Eif4b Eif4e Eif4e2 Eif4ebp2 Eif4ebp3 Eif4g1 Eif4g3 Eif4h Eif5 Eif5b Elac1 Elac2 Elf1 Elf2
Elf3 Elf4 Elf5 Elk4 Ell Elmo2 Elmod2 Eloa Elovl1 Elovl4 Elovl5 Elovl6 Elp4 Elp5 Emc10 Emc6 Emc7 Emc8 Emg1 Emid1 Emilin1 Eml3 Eml4 Eml6 Emp3
Emx2 Enah Enc1 Endod1 Endov Eng Engase Enho Enkur Eno1 Enoph1 Enox2 Enpp4 Entpd1 Entpd5 Entpd6 Entpd7 Entpd8 Entr1 Eogt Ep300 Ep400 Epb41 Epb41l2 Epb41l4b
Epb41l5 Epc1 Epcam Epg5 Epgn Epha1 Epha8 Ephb3 Ephx4 Epn2 Epn3 Epo Eps15 Eps8 Eps8l1 Eral1 Erbb2 Erc2 Ercc1 Ercc2 Ercc6 Erg28 Ergic1 Erh Eri3
Erich4 Ero1a Ero1b Erp29 Erp44 Errfi1 Esam Esco1 Esco2 Esd Espn Espnl Esr1 Esrp1 Esrp2 Esrra Esrrb Esrrg Esyt2 Esyt3 Etf1 Etfb Etl4 Etnk1 Ets1
Etv4 Etv6 Eva1b Eva1c Evc Evi5 Evl Ewsr1 Exd1 Exd2 Exo5 Exoc2 Exoc3l4 Exoc5 Exoc8 Exosc2 Exosc3 Exosc4 Exosc5 Exosc7 Exosc8 Ext1 Ext2 Extl1 Extl3
Eya1 F11r F2r F2rl1 F8a Fa2h Faah Faap100 Faap20 Faap24 Fabp5 Fadd Fads1 Fads2 Fads3 Fads6 Faf1 Fah Faim Fam110a Fam110c Fam117a Fam117b Fam120a Fam131a
Fam133b Fam135a Fam13a Fam149b Fam161a Fam162a Fam167a Fam169a Fam171a1 Fam187b Fam193a Fam193b Fam20b Fam20c Fam216a Fam219a Fam220a Fam221a Fam221b Fam222b Fam227b Fam228a Fam229b Fam234a Fam3a
Fam3b Fam3c Fam43a Fam47e Fam50a Fam53a Fam53b Fam53c Fam76a Fam76b Fam89b Fam98a Fam98c Fanca Fancb Fance Far1 Farp1 Farp2 Fars2 Farsb Fas Fasn Fastk Fastkd1
Fastkd2 Fastkd3 Fastkd5 Fbf1 Fbh1 Fbln1 Fbrsl1 Fbxl12 Fbxl16 Fbxl17 Fbxl20 Fbxl21 Fbxl3 Fbxl4 Fbxl5 Fbxl7 Fbxo10 Fbxo11 Fbxo16 Fbxo21 Fbxo25 Fbxo27 Fbxo32 Fbxo33 Fbxo34
Fbxo36 Fbxo38 Fbxo46 Fbxo47 Fbxo5 Fbxo6 Fbxo7 Fbxw2 Fbxw5 Fbxw7 Fbxw8 Fcf1 Fcgr3 Fcgrt Fcho1 Fcho2 Fchsd2 Fcna Fdft1 Fdx1 Fdx2 Fdxacb1 Fech Fem1a Fem1b
Fem1c Fer Fermt2 Ferry3 Fetub Ffar4 Fgd2 Fgd4 Fgf1 Fgf5 Fgf9 Fgfr1 Fgfr2 Fgfr3 Fgfrl1 Fggy Fhad1 Fhdc1 Fhip1b Fhip2b Fhl1 Fhl4 Fhod1 Fibp Fign
Fignl1 Fip1l1 Fis1 Fitm2 Fiz1 Fkbp10 Fkbp14 Fkbp15 Fkbp1a Fkbp2 Fkbp3 Fkbp4 Fkbp8 Fkbp9 Fktn Flcn Fli1 Flii Flna Flnb Flt3 Flvcr1 Flvcr2 Flywch1 Fmc1
Fmo2 Fmr1 Fn3krp Fnbp1 Fnbp1l Fndc3a Fndc3b Fndc7 Fnip2 Fnta Focad Folr1 Fos Fosl2 Foxa3 Foxd2 Foxi1 Foxj1 Foxj3 Foxn3 Foxn4 Foxo1 Foxo3 Foxo4 Foxp1
Foxq1 Foxred1 Fpgs Fra10ac1 Fras1 Frem1 Frem2 Frg2f1 Frmd4a Frmd4b Frs2 Frs3 Fry Fsbp Fscn1 Fscn3 Fsd1l Fst Fstl1 Fstl3 Ftcd Fth1 Fthl17f Fto Ftsj1
Fubp1 Fubp3 Fuca1 Fundc1 Fuom Furin Fut4 Fut8 Fut9 Fv1 Fxn Fxr1 Fxr2 Fxyd2 Fxyd3 Fxyd4 Fyco1 Fyttd1 Fzd2 Fzd4 Fzd5 Fzd6 Fzd7 Fzd9 Fzr1
G3bp1 G6pc3 G6pdx Gaa Gab2 Gabarap Gabarapl1 Gabarapl2 Gabpb1 Gabra4 Gabrb1 Gad2 Gadd45a Gadd45b Gadd45g Gal3st1 Gal3st4 Gale Galk1 Galnt1 Galnt11 Galnt12 Galnt18 Galnt2 Galnt3
Galnt4 Galnt7 Galr3 Gamt Gan Ganab Ganc Gapdh Gapvd1 Garem1 Garin1b Garin5a Garnl3 Garre1 Gars1 Gart Gas1 Gas2l1 Gas2l3 Gas7 Gatad1 Gatad2a Gatad2b Gatd1 Gba2
Gbe1 Gbf1 Gcat Gcc1 Gcdh Gclm Gcn1 Gcnt1 Gcnt2 Gcsh Gda Gdap1 Gde1 Gdpd2 Gdpgp1 Gemin7 Gen1 Get4 Gfap Gfer Gfod1 Gfpt1 Gfra1 Gfra4 Gfus
Gga1 Gga3 Ggact Ggct Ggh Ggnbp1 Ggnbp2 Ggt1 Ggt7 Ggta1 Ghr Gimap8 Gin1 Ginm1 Gins1 Gins2 Gins3 Gins4 Gipc1 Gipc3 Git2 Gja4 Gja5 Gjb3 Gjb4
Gjc2 Gjc3 Gk Gkap1 Glb1 Glb1l Glcci1 Glce Glg1 Glis1 Glis2 Glis3 Glra1 Glrx Glrx2 Glrx3 Glrx5 Gls Glud1 Glul Glyr1 Gm10447 Gm10549 Gm10643 Gm10644
Gm10762 Gm10778 Gm10842 Gm11032 Gm12258 Gm14403 Gm15217 Gm19426 Gm20431 Gm20441 Gm20449 Gm20458 Gm20503 Gm20517 Gm20661 Gm20695 Gm20721 Gm21974 Gm21981 Gm21983 Gm21985 Gm21992 Gm27021 Gm27029 Gm28041
Gm28043 Gm28047 Gm28051 Gm28305 Gm28778 Gm29427 Gm29609 Gm2a Gm3625 Gm3646 Gm37240 Gm37988 Gm42674 Gm42688 Gm42791 Gm42878 Gm43552 Gm49342 Gm49486 Gm5089 Gm5148 Gm527 Gm5447 Gm5464 Gm5468
Gm5475 Gm6658 Gm7008 Gm8113 Gm8439 Gm9821 Gm9903 Gm9949 Gm9958 Gmcl1 Gmds Gmeb2 Gmfg Gmppb Gmpr2 Gna11 Gna12 Gna13 Gnai2 Gnaq Gnas Gnaz Gnb1 Gnb2 Gne
Gng10 Gng12 Gng5 Gng7 Gnl2 Gnpat Gnpda1 Gnptab Gns Golga1 Golga3 Golga4 Golga5 Golga7 Golgb1 Golph3 Golph3l Gon7 Gorab Gorasp2 Gosr1 Gosr2 Got1 Got2 Gp9
Gpaa1 Gpalpp1 Gpam Gpat3 Gpatch2l Gpatch8 Gpbar1 Gpbp1 Gpbp1l1 Gpc3 Gpc5 Gpcpd1 Gpd1l Gpd2 Gphn Gpi1 Gpld1 Gpn1 Gpn3 Gpnmb Gpr107 Gpr108 Gpr137 Gpr137c Gpr143
Gpr146 Gpr153 Gpr155 Gpr176 Gpr180 Gpr19 Gpr35 Gpr39 Gpr4 Gpr45 Gpr82 Gprc5a Gprc5c Gps1 Gpsm1 Gpsm2 Gpt2 Gpx1 Gpx3 Gpx4 Gpx6 Gpx8 Gramd1a Gramd1b Gramd2a
Gramd4 Grap Grb2 Grb7 Grhl1 Grhl2 Grhpr Grip1 Grk2 Grk3 Grk4 Grk5 Grk6 Grm2 Grm8 Grn Grpel2 Grsf1 Grtp1 Gse1 Gsg1l Gsk3a Gsk3b Gsn Gspt1
Gspt2 Gsta3 Gsta4 Gstcd Gstk1 Gstm7 Gstt3 Gstz1 Gsx1 Gtf2a1 Gtf2h1 Gtf2h2 Gtf2h5 Gtf2i Gtf3c1 Gtf3c2 Gtf3c3 Gtf3c4 Gtf3c5 Gtf3c6 Gtpbp10 Gtpbp2 Gtpbp3 Gtpbp4 Gtpbp6
Gtse1 Guca2a Gucd1 Gucy1a2 Guk1 Gusb Gxylt1 Gyg1 Gys1 H13 H1f3 H2ax H2az1 H2bc4 H3-3a H4c1 H60b H6pd Habp4 Hacd1 Hacd2 Hacd4 Hadh Hadha Hagh
Hal Harbi1 Hars1 Hars2 Haus1 Haus6 Haus8 Hbegf Hbp1 Hcfc2 Hck Hcn3 Hcn4 Hdac10 Hdac11 Hdac4 Hdac5 Hdac6 Hdac7 Hdac8 Hdac9 Hdc Hdgf Hdgfl2 Hdhd2
Hdlbp Heatr1 Heatr5a Heatr6 Heca Hectd1 Hectd3 Hectd4 Hells Helz Hemgn Henmt1 Herc2 Herc3 Herc6 Herpud2 Hes1 Hes6 Hexa Hexb Hexd Hexim1 Hey2 Heyl Hfe
Hfm1 Hgf Hgsnat Hhatl Hibadh Hibch Hic1 Hic2 Hid1 Hif1a Hilpda Hinfp Hint2 Hint3 Hip1 Hip1r Hipk1 Hipk2 Hivep1 Hivep2 Hjurp Hk1 Hk2 Hlf Hmbox1
Hmces Hmcn2 Hmg20a Hmgb1 Hmgb2 Hmgb3 Hmgcl Hmgcr Hmgcs1 Hmgn2 Hmgn5 Hmgxb3 Hmmr Hmox1 Hmox2 Hnf1b Hnrnpa0 Hnrnpa1 Hnrnpa3 Hnrnpc Hnrnpd Hnrnpdl Hnrnpf Hnrnph1 Hnrnph3
Hnrnpk Hnrnpl Hnrnpll Hnrnpr Hnrnpu Hnrnpul1 Homer1 Homer3 Hook1 Hook3 Hopx Hoxa1 Hoxa10 Hoxa3 Hoxa4 Hoxa7 Hoxa9 Hoxb9 Hoxc10 Hoxc5 Hoxd10 Hoxd3 Hoxd8 Hoxd9 Hpca
Hpcal1 Hpdl Hpgd Hpn Hprt1 Hps1 Hps5 Hps6 Hras Hrct1 Hrh3 Hrob Hs2st1 Hs6st1 Hscb Hsd17b1 Hsd17b11 Hsd17b2 Hsd3b7 Hsdl1 Hsdl2 Hsf2 Hsf2bp Hsf4 Hsp90ab1
Hspa13 Hspa2 Hspa4l Hspa5 Hspa8 Hspa9 Hspb2 Hspb8 Hspb9 Hspg2 Hsph1 Htatsf1 Htr5b Htra1 Htra2 Htt Hyal1 Hyal2 Hyal3 Hyls1 Hypk Iah1 Iba57 Ice1 Ice2
Icmt Icosl Id1 Id2 Id3 Id4 Idh1 Idh3g Ido1 Ids Ier2 Ier3 Ier3ip1 Ier5 Ifitm10 Ifnar1 Ifnar2 Ifngr1 Ifngr2 Ifnlr1 Ifrd1 Ifrd2 Ift140 Ift172 Ift20
Ift25 Ift27 Ift46 Ift52 Ift54 Ift56 Ift80 Ift81 Igf1 Igf1r Igf2bp1 Igf2r Igfbp5 Ighv1-67 Ighv8-12 Igsf11 Igsf3 Igsf6 Igsf8 Igsf9 Iho1 Ik Ikbkg Ikzf2 Il10rb
Il13 Il13ra1 Il17d Il17rb Il17re Il1r1 Il20 Il20rb Il22ra2 Il23a Il2rg Il33 Il3ra Il4i1 Il6 Il6st Il7 Il7r Ildr1 Ildr2 Ilk Immp1l Immt Imp4 Impa1
Impdh1 Inafm2 Inava Incenp Ing1 Ing2 Ing5 Inip Inka1 Inmt Ino80 Ino80d Inpp1 Inpp4a Inpp5e Inpp5f Inppl1 Insig2 Insl6 Insr Ints1 Ints11 Ints12 Ints14 Ints3
Ints5 Ints6 Ints7 Ints9 Intu Invs Ip6k1 Ip6k2 Ipmk Ipo13 Ipo4 Ipo5 Ipo9 Ippk Iqank1 Iqcb1 Iqce Iqsec1 Irak2 Irf1 Irf2 Irf2bp1 Irf2bp2 Irf3 Irf6
Irf7 Irf8 Irf9 Irs1 Irs3 Irx1 Irx2 Irx6 Isca2 Iscu Isg20 Isg20l2 Islr2 Ism1 Ist1 Isyna1 Itfg1 Itga1 Itga2b Itga3 Itga5 Itga9 Itgav Itgb1 Itgb1bp2
Itgb3bp Itm2b Itm2c Itpa Itpk1 Itpkb Itpr1 Itpr3 Itprip Itpripl1 Itsn1 Itsn2 Ivns1abp Izumo4 Jade1 Jade3 Jag1 Jak1 Jak2 Jak3 Jakmip1 Jarid2 Jkamp Jmjd1c Jmjd4
Jmjd6 Josd1 Josd2 Jph1 Jpt1 Jpt2 Jun Jup Kalrn Kank2 Kansl2 Kansl3 Kat14 Kat2a Kat5 Kat6a Kat6b Kat7 Katnb1 Katnbl1 Katnip Kazald1 Kazn Kbtbd11 Kbtbd13
Kbtbd4 Kbtbd6 Kbtbd7 Kcmf1 Kcnab1 Kcnab2 Kcnb1 Kcnd1 Kcng1 Kcng3 Kcnh1 Kcnh2 Kcnh8 Kcnip2 Kcnip3 Kcnj16 Kcnj2 Kcnj5 Kcnj8 Kcnk1 Kcnk10 Kcnk12 Kcnk13 Kcnk2 Kcnmb4
Kcnn2 Kcnq1 Kcns2 Kctd1 Kctd10 Kctd11 Kctd12 Kctd13 Kctd15 Kctd17 Kctd18 Kctd2 Kctd5 Kctd6 Kctd9 Kdelr1 Kdelr3 Kdf1 Kdg4 Kdm1b Kdm2b Kdm3a Kdm3b Kdm4a Kdm4b
Kdm4c Kdm4d Kdm5a Kdm5b Kdm6b Kdsr Keap1 Khdc1a Khnyn Khsrp Kiaa0100 Kidins220 Kif11 Kif12 Kif13a Kif16b Kif17 Kif18a Kif1b Kif20a Kif20b Kif23 Kif24 Kif3a Kif5b
Kif6 Kif9 Kifc2 Kifc3 Kifc5b Kin Kirrel1 Kiss1r Kit Kitl Kiz Klc1 Klc2 Klc3 Klc4 Klf10 Klf13 Klf15 Klf16 Klf2 Klf3 Klf4 Klf9 Klhdc1 Klhdc2
Klhdc3 Klhdc4 Klhdc8a Klhdc8b Klhl11 Klhl14 Klhl15 Klhl17 Klhl18 Klhl28 Klhl29 Klhl35 Klhl36 Klhl38 Klhl9 Klk1 Klk1b21 Kmt2a Kmt2b Kmt5a Kmt5b Kndc1 Kng2 Kpna1 Kpna2
Kpna3 Kpna7 Kpnb1 Kptn Krabd3 Krcc1 Kremen1 Kri1 Krit1 Krt10 Krt18 Krt19 Krt32 Krt7 Krt78 Krt8 Krt80 Krt81 Krtcap3 Kti12 Ktn1 Kyat1 Kyat3 Kynu L1cam
L3hypdh Lacc1 Lactb Lactb2 Lad1 Lama4 Lama5 Lamb1 Lamb3 Lamc2 Lamc3 Lamp5 Lamtor2 Lamtor3 Lamtor4 Lamtor5 Lap3 Laptm4a Laptm4b Large1 Large2 Larp1b Lars2 Lasp1 Lats1
Lbh Lbhd1 Lbr Lcn12 Lcn2 Lcn5 Lcor Lcp1 Ldb1 Ldlrad3 Ldlrap1 Lemd2 Leng8 Leprot Letm1 Letm2 Letmd1 Lfng Lgals1 Lgals2 Lgals3 Lgals7 Lgals8 Lgalsl Lgi3
Lgi4 Lgmn Lgr4 Lhcgr Lhfpl2 Lif Lifr Lig3 Lig4 Limch1 Limk1 Limk2 Lims1 Lin54 Lipa Lipe Lipg Lipt2 Litaf Lix1 Lix1l Llgl1 Llgl2 Lman1 Lmbrd2
Lmln Lmna Lmnb1 Lmo4 Lmo7 Lmtk3 Lnpep Lnpk Lnx1 Lnx2 Lonp1 Lonp2 Lonrf3 Lox Lpar1 Lpcat1 Lpcat2 Lpcat3 Lpgat1 Lpin2 Lpl Lpp Lrba Lrfn4 Lrguk
Lrig1 Lrig2 Lrig3 Lrmda Lrp1 Lrp10 Lrp12 Lrp2 Lrp3 Lrp4 Lrp5 Lrpap1 Lrpprc Lrr1 Lrrc1 Lrrc14 Lrrc24 Lrrc27 Lrrc40 Lrrc41 Lrrc42 Lrrc47 Lrrc49 Lrrc52 Lrrc56
Lrrc58 Lrrc61 Lrrc63 Lrrc74b Lrrc75a Lrrc8c Lrrc8d Lrrfip1 Lrrk1 Lrrn4cl Lrsam1 Lrtm2 Lsg1 Lsm1 Lsm11 Lsm14a Lsm14b Lsm3 Lsm6 Lsm7 Lsr Ltbp2 Ltbp4 Ltbr LTO1
Luc7l Luc7l2 Luc7l3 Lurap1 Luzp1 Lxn Ly75 Lypla1 Lyrm2 Lyrm4 Lyset Lysmd1 Lyst Lyzl4 Lztfl1 Lzts2 Lzts3 Mab21l3 Macf1 Macrod2 Mad1l1 Mad2l1 Mad2l1bp Madcam1 Madd
Maf1 Mafa Mafb Maff Mafg Mafk Mageb3 Magi1 Magi2 Magi3 Magix Majin Mak16 Mal Mall Malsu1 Malt1 Mamdc4 Maml1 Maml3 Mamstr Man1c1 Man2a1 Man2a2 Man2b1
Man2b2 Map10 Map1s Map2k1 Map2k3 Map2k4 Map2k7 Map3k1 Map3k14 Map3k15 Map3k2 Map3k20 Map3k21 Map3k4 Map3k5 Map3k6 Map3k8 Map3k9 Map4 Map4k2 Map4k3 Map4k4 Map4k5 Map7 Mapda
Mapk1 Mapk14 Mapk15 Mapk1ip1 Mapk1ip1l Mapk3 Mapk6 Mapk7 Mapk8 Mapk8ip3 Mapkap1 Mapkapk2 Mapkapk3 Mapkapk5 Mapkbp1 Mapre1 Mapre2 Marchf3 Marchf5 Marchf7 Marchf8 Mark2 Mark3 Mark4 Mars2
Marveld1 Marveld2 Maskbp3 Mast2 Mast3 Mastl Mat2a Mat2b Matn3 Matr3 Mavs Max Mb21d2 Mbd2 Mblac2 Mbnl1 Mboat1 Mboat2 Mboat7 Mbp Mbtd1 Mbtps2 Mc1r Mcam Mccc2
Mcee Mcfd2 Mcl1 Mcm4 Mcm6 Mcm7 Mcmdc2 Mcoln1 Mcoln3 Mcrs1 Mcu Mcur1 Mdfic Mdga1 Mdh1b Mdm2 Mdp1 Me3 Mea1 Mecr Med12 Med12l Med13 Med16 Med17
Med18 Med19 Med20 Med25 Med28 Med29 Med31 Med4 Med8 Med9 Mef2c Mef2d Megf10 Megf6 Megf9 Mei4 Meig1 Meiosin Meis1 Memo1 Mepce Mesd Mest Met Metap1
Mettl15 Mettl18 Mettl23 Mettl25b Mettl8 Mettl9 Mex3a Mex3b Mex3d Mfap1a Mfap1b Mfap3 Mfap3l Mfap5 Mff Mfge8 Mfhas1 Mfrp Mfsd11 Mfsd6l Mga Mgat1 Mgat2 Mgat4a Mgat4b
Mgat5 Mgat5b Mgme1 Mgst1 Mia Mia2 Mia3 Mib2 Mical1 Mical2 Micall2 Micu1 Mid1 Mid1ip1 Mideas Midn Mief1 Mief2 Mien1 Mier1 Mier3 Miga1 Miip Mindy1 Mindy2
Mios Mipol1 Mis18a Mis18bp1 Misp Misp3 Mitf Mknk1 Mknk2 Mkrn1 Mlana Mlec Mlf1 Mlf2 Mlh3 Mllt1 Mllt10 Mllt11 Mllt3 Mllt6 Mlxip Mlycd Mmaa Mmab Mmd
